Gene list: deprivation
Species: Homo sapiens
Database: Harmonizome dataset GeneRIF Biological Term Annotations
Set type: biological term
Association: gene-biological term associations from literature-supported statements describing functions of genes
Measurement: association by literature curation

Genes (183):
EIF2AK4, ADA, KDM6B, ASNS, ITGA4, BCL2, HMGB1, MTDH, MAP3K5, GSK3B, ALDOA, HYOU1, TRMT11, ACSS2, MAPK8IP3, MET, VEGFA, HMOX1, CYP21A2, PIK3CA, AREG, KRAS, TNFSF10, F7, CAVIN3,
IL4, BMAL1, RCAN1, MID1, BCL2L11, SHH, BIRC5, USF1, TGM2, DCN, CHRNA7, DLK1, TMEM18, BAX, MDM2, MCOLN1, FGF10, PTGDS, WNT1, MCL1, SOD1, BNIP3L, ERN1, SLCO2B1, PKM,
RALA, MIF, ACE, SLC2A4, PRODH, GLRX2, NFKB1, CTPS1, MAP1LC3A, RALB, IER5, CDX2, PARP1, REPS2, RPS6KB1, FOLH1, IMPDH2, KCNK9, IGFBP1, NGF, EGFR, NFE2L2, KLK3, MAPK8IP1, PTGDR2,
CLU, REST, FTO, CYP19A1, CREB1, CAVIN2, DRD3, VHL, SLC6A3, ENO2, MAPK9, HSF1, BECN1, PINK1, AHR, EPO, GRP, CHEK1, PER3, SLC2A3, NANOG, HIF1A, MBTPS1, COMT, CAVIN1,
CARTPT, CRH, NOX4, PMAIP1, LEP, VDAC2, DRD2, PAK6, MYB, MDH1, TXNIP, SLCO1B3, INSR, CRY2, CDX1, SIRT6, IL2, AR, NRGN, API5, UGT2B17, TGFB1, SLC6A4, FGF23, NRP1,
EEF2K, FGF21, GCLM, BID, HSPA5, HSPA1A, AKT1, AIFM1, DAXX, SLC2A1, INSL5, OGT, DDIT3, CXCL8, NRP2, RARRES2, PDCD4, MIR125B1, CEBPB, DNAJB1, PER2, ADM, ATF3, INSL3, MTOR,
IGF1, RB1, CXCL12, FOXO3, MAP2K4, BAD, BDNF, KEAP1, MFN2, MMP13, DRD4, UGT2B15, ACIN1, CFLAR, TP53, PCYT2, CYP2E1, APP, IL18, P2RX7, S100B, NRXN3, CYP17A1, ATF4, TNIP2,
SGK1, SELENOS, SLC19A1, CDH2, BNIP3, INS, PPP2R2B, PRKAB1
